Organism: Mus musculus
Source: miEAA, GO Annotations indirect mature

microRNAs (27):
- mmu-miR-721
- mmu-miR-130a-3p
- mmu-miR-148b-3p
- mmu-miR-34b-5p
- mmu-miR-669a-3p
- mmu-miR-223-3p
- mmu-miR-301b-3p
- mmu-miR-212-3p
- mmu-miR-7b-5p
- mmu-let-7b-5p
- mmu-miR-669f-3p
- mmu-miR-301a-3p
- mmu-miR-181a-5p
- mmu-miR-22-3p
- mmu-miR-132-3p
- mmu-miR-152-3p
- mmu-miR-130b-3p
- mmu-miR-669a-3-3p
- mmu-miR-136-5p
- mmu-miR-425-5p
- mmu-miR-148a-3p
- mmu-miR-30e-5p
- mmu-miR-149-5p
- mmu-miR-324-3p
- mmu-miR-669o-3p
- mmu-miR-340-5p
- mmu-miR-362-5p

microRNA set: negative regulation of locomotion involved in locomotory behavior (GO:0090327)
